# flh-3 (FLYWCH transcription factor 3)

Organism: Caenorhabditis elegans
Source: TransmiR v3, literature

Repressed microRNAs (3):
- cel-lin-4: PMID 18794349
- cel-mir-241: PMID 18794349
- cel-mir-48: PMID 18794349
